Compound: PD232083
Species: Homo sapiens
Database: Probes & Drugs

Targets (11):
- TNF (tumor necrosis factor): biochemical pActivity 5.18
- CRHBP (corticotropin releasing hormone binding protein): biochemical pActivity 4.84
- THRB (thyroid hormone receptor beta): biochemical pActivity 6.55
- MAPT (microtubule associated protein tau): biochemical pActivity 6.25
- FBXO3 (F-box protein 3): biochemical pActivity 4.6
- NOD1 (nucleotide binding oligomerization domain containing 1): biochemical pActivity 5.29
- KMT2A (lysine methyltransferase 2A): biochemical pActivity 5.15
- CRHR2 (corticotropin releasing hormone receptor 2): biochemical pActivity 4.84
- NOD2 (nucleotide binding oligomerization domain containing 2): biochemical pActivity 4.78
- MEN1 (menin 1): biochemical pActivity 5.15
- AMPC: biochemical pActivity 4.2
